Gene-disease associations from all sources, text mining included, DisGeNET
Organism: Homo sapiens

Congenital retinal fold: LRP5, NDP, FZD4
Congenital retrognathism: PRRX1, MYH3, MYH8
Congenital rubella infection: CD40LG
Congenital scoliosis due to bony malformation: LTBP3
Congenital shortened small intestine: CLMP
Congenital stapes ankylosis: NOG
Congenital stenosis: RMRP
Congenital stenosis of aortic valve: ENO3, NPPC, TNF, APOA5, PCSK9
Congenital stenosis of nasal pyriform aperture: SHH
Congenital stenosis of pulmonary artery: AVSD1
Congenital stenosis of pulmonary valve: PTPN11
Congenital strabismus: BRAF
Congenital subaortic stenosis: KMT2A, TXN
Congenital supravalvular aortic stenosis: ELN
Congenital symmetrical palmoplantar keratosis: SLURP1
Congenital talipes calcaneovalgus: ARID1B
Congenital thrombophilia: PROC, PROS1, PC
Congenital thrombotic disease, due to Protein C deficiency: PROC, PROS1
Congenital thyroid hypoplasia: TSHR, PAX8, TPO, EIF2AK3
Congenital unilateral absence: CFTR, RET
Congenital urethral valve: IGF2, SALL1, DACT1, HPSE2, H19
Congenital urinary tract obstruction: TGFB1, CST3
Congenital vascular proliferation: GNAQ
Congenital vertical talus, bilateral: HOXD10
Congenital viral disease: SAMHD1
Congenital vitreous anomaly: COL2A1
Congenital von Willebrand's disease: VWF
Congenitally corrected transposition of the great arteries: PDE5A
Congenitally corrected transposition of the great arteries with ventricular septal defect: PKD1L1
Congestive Ophthalmopathy: PTGS2, SCD
Conjugate Nystagmus: RPGRIP1
Conjunctival Neoplasms: BRAF
Conjunctival dermolipoma: PITX2
Conjunctival hyperemia: MAPT, TNFRSF1A, NLRP3
Conjunctival intraepithelial neoplasia: PDXP, LOC110806263
Conjunctival melanosis: FGF2
Conjunctival pigmentation: CX3CL1
Conjunctival whitish salt-like deposits: GALNT3
Conjunctivitis, Acute Hemorrhagic: CCDC88A
Conjunctivitis, Giant Papillary: GYPC
